Organism: Candida tropicalis MYA-3404
Source: Gene Ontology annotations
Aspect: biological process
Evidence codes: IEA electronic annotation

Genes annotated directly (1):
- SUC1 (transcription factor): acts upstream of or within, IEA

GO term: maltose metabolic process
The chemical reactions and pathways involving the disaccharide maltose (4-O-alpha-D-glucopyranosyl-D-glucopyranose), an intermediate in the catabolism of glycogen and starch.
Identifier: GO:0000023
Synonyms: malt sugar metabolic process; malt sugar metabolism; maltose metabolism
Parent terms: is a disaccharide metabolic process
Child terms with annotated genes: maltose catabolic process (1)
